# positive regulation of fibroblast growth factor production

Organism: Macaca mulatta
Source: Gene Ontology annotations
Aspect: biological process
Evidence codes: IEA electronic annotation

Any process that increases the rate, frequency or extent of the appearance of a fibroblast growth factor due to biosynthesis or secretion following a cellular stimulus, resulting in an increase in its intracellular or extracellular levels.

Genes annotated directly (1):
- AIF1 (allograft inflammatory factor 1): involved in, IEA

Identifier: GO:0090271
Parent terms: is a positive regulation of cytokine production; is a regulation of fibroblast growth factor production
Regulates: positively regulates fibroblast growth factor production
